Organism: Homo sapiens
Source: Enrichr library BioPlex 2017
Set type: proteins that physically interact with the named protein or belong to its complex
Resource: http://bioplex.hms.harvard.edu/

Genes (21):
- ANTXR1 (ANTXR cell adhesion molecule 1)
- BSG (basigin (Ok blood group))
- C6orf141 (chromosome 6 open reading frame 141)
- CCDC102B (coiled-coil domain containing 102B)
- CDC16 (cell division cycle 16)
- DPPA4 (developmental pluripotency associated 4)
- DYNC1I1 (dynein cytoplasmic 1 intermediate chain 1)
- HLA-DPA1 (major histocompatibility complex, class II, DP alpha 1)
- IL13RA2 (interleukin 13 receptor subunit alpha 2)
- KLHL2 (kelch like family member 2)
- L3MBTL3 (L3MBTL histone methyl-lysine binding protein 3)
- LRP1 (LDL receptor related protein 1)
- PCDHA10 (protocadherin alpha 10)
- PCDHB11 (protocadherin beta 11)
- PCDHGB4 (protocadherin gamma subfamily B, 4)
- PRMT2 (protein arginine methyltransferase 2)
- SKP2 (S-phase kinase associated protein 2)
- TOR1AIP2 (torsin 1A interacting protein 2)
- VWA5A (von Willebrand factor A domain containing 5A)
- ZNG1A (Zn regulated GTPase metalloprotein activator 1A)
- ZNRF4 (zinc and ring finger 4)

Gene set: SAMD1
